# positive regulation of mitochondrial fission

Organism: Macaca mulatta
Source: Gene Ontology annotations
Aspect: biological process
Evidence codes: IBA biological aspect of ancestor; IEA electronic annotation

Any process that increases the rate, frequency or extent of mitochondrial fission. Mitochondrial fission is the division of a mitochondrion within a cell to form two or more separate mitochondrial compartments.

Genes annotated directly (6):
- MFF (mitochondrial fission factor): involved in, IEA; IBA
- MIEF1 (mitochondrial elongation factor 1): involved in, IBA; IEA
- MIEF2 (mitochondrial elongation factor 2): involved in, IEA; IBA
- MUL1 (mitochondrial E3 ubiquitin protein ligase 1): involved in, IBA; IEA
- PGAM5 (PGAM family member 5, mitochondrial serine/threonine protein phosphatase): involved in, IBA
- PINK1 (PTEN induced kinase 1): involved in, IBA

Genes annotated directly: involved in, IEA (7):
- DNM1L (dynamin 1 like)
- SPIRE1 (spire type actin nucleation factor 1)
- RALA (RAS like proto-oncogene A)
- RALBP1 (ralA binding protein 1)
- AURKA (aurora kinase A)
- MARCHF5 (membrane associated ring-CH-type finger 5)
- MCU (mitochondrial calcium uniporter)

Identifier: GO:0090141
Synonyms: positive regulation of mitochondrial division
Parent terms: is a positive regulation of organelle organization; is a positive regulation of developmental process; is a regulation of mitochondrial fission
Regulates: positively regulates mitochondrial fission
